Organism: Sus scrofa
Source: Gene Ontology annotations
Aspect: molecular function
Further genes annotated only to more specific terms: 667
Evidence codes: IEA electronic annotation; ISS sequence or structural similarity

Genes annotated directly (1):
- LASP1 (LIM and SH3 protein 1): enables, ISS

Genes annotated directly: enables, IEA (10):
- SFXN5 (sideroflexin 5)
- SFXN1 (sideroflexin 1)
- SFXN4 (sideroflexin 4)
- GJA1 (gap junction protein alpha 1)
- SFXN2 (sideroflexin 2)
- SFXN3 (sideroflexin 3)
- SLC5A5 (solute carrier family 5 member 5)
- SLC5A6 (solute carrier family 5 member 6)
- TRPM5 (transient receptor potential cation channel subfamily M member 5)
- TRPM8 (transient receptor potential cation channel subfamily M member 8)

GO term: monoatomic ion transmembrane transporter activity
Enables the transfer of an ion from one side of a membrane to the other.
Identifier: GO:0015075
Synonyms: ion transporter activity
Parent terms: is a transmembrane transporter activity
Child terms with annotated genes: monoatomic ion channel activity (410); monoatomic cation transmembrane transporter activity (567); monoatomic anion transmembrane transporter activity (114); active monoatomic ion transmembrane transporter activity (78)
